# double-stranded methylated DNA binding

Organism: Bos taurus
Source: Gene Ontology annotations
Aspect: molecular function
Evidence codes: IBA biological aspect of ancestor; IEA electronic annotation; ISS sequence or structural similarity

Binding to double-stranded methylated DNA. Methylation of cytosine or adenine in DNA is an important mechanism for establishing stable heritable epigenetic marks.

Genes annotated directly (5):
- EGR1 (early growth response 1): enables, ISS
- MACROH2A1 (macroH2A.1 histone): enables, IEA
- MECP2 (methyl-CpG binding protein 2): enables, IEA
- WT1 (WT1 transcription factor): enables, IEA
- ZNF445 (zinc finger protein 445): enables, IBA; IEA

Identifier: GO:0010385
Parent terms: is a double-stranded DNA binding
